Gene group: TACC family (TACC)
Species: Homo sapiens
Database: HGNC gene groups
Description: References: PMID:11121038, PMID:23787465.
Identifier: HGNC group 1943

Members (3):
- TACC1 (transforming acidic coiled-coil containing protein 1)
- TACC2 (transforming acidic coiled-coil containing protein 2)
- TACC3 (transforming acidic coiled-coil containing protein 3)
